acyltransferase activity, acyl groups converted into alkyl on transfer
Candidozyma auris, Gene Ontology annotations

Catalysis of the transfer of an acyl group from one compound (donor) to another (acceptor), with the acyl group being converted into alkyl on transfer.

Identifier: GO:0046912
Synonyms: acyltransferase, acyl groups converted into alkyl on transfer; transferase activity, transferring acyl groups, acyl groups converted into alkyl on transfer
Parent terms: is a acyltransferase activity
Child terms with annotated genes: 2-isopropylmalate synthase activity (1); homocitrate synthase activity (3); hydroxymethylglutaryl-CoA synthase activity (1); malate synthase activity (1)
Aspect: molecular function
Evidence codes: IEA electronic annotation

Genes annotated directly: enables, IEA (7):
- B9J08_000015
- B9J08_001277
- B9J08_003722
- CIT1 (citrate (Si)-synthase)
- CJI97_000022
- CJI97_002705
- CJI97_003796

Further genes annotated to more specific terms (3):
- CJI97_001329
- CJI97_002993
- CJI97_004952
